Transcription factor: SOX11 (SRY-box transcription factor 11)
Species: Homo sapiens
Database: ChEA3 tissue library, all tissues
Content: genes co-expressed with the factor in samples of this tissue

Co-expressed genes (300):
PTBP2, SOX4, MLLT11, NFIA, MAP1B, TUBA1A, NREP, ATAT1, ZNF286B, MAP2, SETBP1, FOXG1, STMN1, FNBP1L, ZNF429, ZNF286A, PGAP1, DPYSL2, DCX, MARCHF6, TIA1, CXADR, GSTA4, CRMP1, SKA2,
TCF4, TTC3, WSB1, RUFY3, TP53BP1, MARCKS, HNRNPH1, SMIM18, TMEM35A, BCL11A, ELAVL4, TRIM36, EPHA4, SOX5, PAK5, ENAH, DCC, ARMH4, TMSB15A, BTF3L4, PFN2, FZD3, RUNX1T1, NUDT11, JAKMIP2,
KLHL24, RCN2, PLXNA2, TAGLN3, TUBB3, RO60, ST8SIA2, ATRX, ETNK1, IFT81, POU3F3, LRRC49, TUBB2B, BCL11B, JPT1, MYT1, FAM110B, CHD7, GNG2, CEP170, AC006042.8, NEUROD6, PCDHB2, RUFY2, NHSL1,
TAF5, SVBP, ACVR2A, NSG1, RP11-392A14.9, LCOR, SRP9, TULP4, MORF4L1, DPYSL5, ELAVL2, SANBR, DLX6, CDH2, RASGEF1B, MORF4L2, SMARCE1, EPHA5, NFIB, SRGAP3, ZNF738, EIF1B, RTN1, FEZ1, MAPK10,
MAGED4B, CD200, HDAC2, DRAXIN, AMER2, YWHAQ, TMEM169, KLHL7, PIGB, CCNJ, CEP95, PAFAH1B3, MYT1L, ZNF292, DLX5, HSDL1, FAM171B, INA, DUSP5P1, SSBP2, GDAP1L1, HNRNPDL, CNTNAP2, RP4-635E18.9, ZNF124,
KIFAP3, AC007906.1, ATCAY, SKIDA1, CALM2, AP000349.1, AP000349.2, RNFT2, GDAP1, ZNF462, UBE2E3, ARMCX1, ATF7IP, WTAP, ST6GAL2, AKAP9, ARL17B, DYNC1I2, WNK3, C3orf70, CSRNP3, ZFAND6, ZNF713, TCEAL7, UBE2Q2P2,
HSF2, LINC02210, PGM2L1, ZNF519, MRFAP1L1, CLASP2, CBX5, NOL4L, RBFOX2, ZC2HC1A, SUGT1, VN1R76P, RP11-113D6.10, KIDINS220, PPFIA2, PHACTR3, RANBP17, ZNF611, USP11, KCNH8, CEP15, EPHA3, CTNNA2, CADM1, NBEA,
STMN2, IL17RD, MAPK8, FXYD6, TUBAP2, MSANTD3-TMEFF1, BRD3, KDM5B, EFR3B, LRCH2, ZNF570, ELOVL6, KLHL28, FGF13, ROBO2, ZNF821, PRR3, ZNF714, SNCAIP, TMSB15B, PABPC1P11, HUNK, MYEF2, TERF2IP, MORN4,
ZNF382, AKT3, FAM117B, ZFHX4, CCDC112, KAT6B, PAK3, AL365202.1, ZNF624, PHF21B, SBNO1, THAP12P9, ZNF253, ZNF704, ATL1, KIF3A, PAPSS1, ZNF91, ST8SIA1, ZC4H2, PGBD1, RAD54L2, CTC-278L1.1, NOVA1, CDK5R1,
DLX2, DNER, IGDCC4, HECW1, KCNV1, ARX, AASDHPPT, CCSER1, MAGEL2, WDR47, DNAJC18, EFCAB5, RP11-460E7.8, SRP14, FAM227A, CCND2, RSF1, ARID2, TUB, TRA2A, WDR17, ZDHHC15, PCDHB15, FBXL2, RIMKLB,
FAM13C, ASXL3, SHISA2, GRIA1, ARRDC3, RP11-525G12.1, DLX1, HMGCS1, SCN3A, DPYSL4, MBIP, NUDT3, SLC39A10, ZNF254, BLCAP, TUBB2A, KMT2E, CTC-359D24.3, RTN3, C18orf32, PRR4, RSPRY1, SRSF6, NLGN3, PHIP,
ZFP1, RFX3, KALRN, MACROH2A2, RP11-708L7.9, REEP1, CPT1C, ZNF93, CRB1, TEX9, SRGAP2, PAIP2, RP11-490K7.4, TMEM108, TRIM2, KIAA0408, DNAH10OS, XPR1, ZNF708, KIF21A, ASB3, PPP1R9A, TNKS, ZNF557, MACIR
